Set: embryonic viscerocranium morphogenesis
Species: Homo sapiens
Database: Harmonizome dataset GO Biological Process Annotations
Description: The process in which the anatomical structures of the viscerocranium are generated and organized during the embryonic phase. The viscerocranium is the part of the skull comprising the facial bones. (Gene Ontology, GO_0048703)
Link: http://amigo.geneontology.org/amigo/term/GO:0048703
Set type: biological process
Association: gene-biological process associations from curated gene annotations
Measurement: association by literature curation

Genes (9):
- CHST11 (carbohydrate sulfotransferase 11)
- FOXC2 (forkhead box C2)
- HOXA2 (homeobox A2)
- LHX1 (LIM homeobox 1)
- MEF2C (myocyte enhancer factor 2C)
- NDST1 (N-deacetylase and N-sulfotransferase 1)
- NIPBL (NIPBL cohesin loading factor)
- RDH10 (retinol dehydrogenase 10)
- TBX1 (T-box transcription factor 1)
